# intermediate neuronal progenitor

Organism: Drosophila melanogaster
Source: FlyBase phenotype annotations (phenotypic class, or the anatomical structure affected)

Progeny of a type II neuroblast that can divide asymmetrically to generate ganglion mother cells (GMCs) and maintain itself (Bayraktar et al., 2010, Viktorin et al., 2011). Each GMC cell further divides to produce a pair of neurons, glia or mixed neuronal/glial progeny (Bayraktar et al., 2010, Viktorin et al., 2011). Each progenitor produces approximately 6 GMCs (Walsh and Doe, 2017).

Genes whose perturbation gives this phenotype (14):
- ana2 (anastral spindle 2): ana2<719> (larval stage, somatic clone, increased number) PMID:21920316
- barc (barricade): barc<m4-2> (somatic clone) PMID:28935704
- cno (canoe): cno<R2> (somatic clone, third instar larval stage) PMID:28619817
- Drp1 (Dynamin related protein 1): Drp1<KG03815> (larval stage, somatic clone) PMID:35157701
- fra (frazzled): fra<3> (increased number, somatic clone) PMID:35472309
- ham (hamlet): ham<1> (somatic clone, increased number) PMID:24630726
- IntS1 (Integrator 1): IntS1<EY18784> (larval stage, somatic clone) PMID:31018143
- IntS8 (Integrator 8): IntS8<SH1314> (larval stage, somatic clone) PMID:31018143
- numb (numb): numb<2> (somatic clone, increased number) PMID:24550111
- omd (oocyte maintenance defects): omd<348> (larval stage, somatic clone) PMID:31018143; omd<126> (larval stage, somatic clone) PMID:31018143
- pins (partner of inscuteable): pins<P89> (third instar larval stage) PMID:27025979
- pnt (pointed): pnt<P1-90> (larval stage) PMID:27510969; pnt<P1-82> (larval stage) PMID:27510969
- spdo (sanpodo): spdo<G104> (somatic clone) PMID:22474327
- Vps35 (Vacuolar protein sorting 35): Vps35<E42> (larval stage, increased number) PMID:30176986

Identifier: FBbt:00100738
Synonyms: INP; intermediate neural progenitor; intermediate progenitor; secondary neuroblast; TA secondary neuroblast; TA-GMC
Parent terms: is a somatic stem cell; is a anterior ectoderm derivative
